Set: CLK1
Species: Homo sapiens
Database: Harmonizome dataset Kinase Library Serine Threonine Kinome Atlas
Description: CDC-like kinase 1. This gene encodes a member of the CDC2-like (or LAMMER) family of dual specificity protein kinases. In the nucleus, the encoded protein phosphorylates serine/arginine-rich proteins involved in pre-mRNA processing, releasing them into the nucleoplasm. The choice of splice sites during pre-mRNA processing may be regulated by the concentration of transacting factors, including serine/arginine rich proteins. Therefore, the encoded protein may play an indirect role in governing splice site selection. Multiple transcript variants encoding different isoforms have been found for this gene. [provided by RefSeq, Jun 2009] (NCBI Entrez Gene Database, 1195)
Set type: kinase
Association: substrate-kinase associations from high-thorughput phosphoproteomics data
Measurement: protein phosphorylation by PSPA

Genes (100):
METTL14 SSTR5 LBR HEXIM1 MEF2D TTN NCOR2 THRAP3 PDZD2 PPP1R1A PPP1R18 RBM4 SCAF1 ANKRD34A MAP3K1 DGKZ PRDM1 MTCL1 CDK13 CIT SNPH TRA2A TRA2B KATNA1 RNPS1
IFNAR2 CENPA GSE1 PLEKHA4 PLEKHA5 CREBZF PHLDB1 CEP135 PRPF38B DUSP9 GRAMD1B ZNF638 TNFRSF1A NKX2-5 CROCC YTHDC1 RBM14 SOX9 BOP1 SRSF3 SRSF2 CETN2 TBX21 ZZZ3 HPS3
EOMES ARHGEF37 DROSHA CARHSP1 ZFP91 PHLPP1 DSP CHERP AEBP2 WDR4 CYS1 USP36 MLXIPL RBM23 PPP1R13L NLGN2 CLINT1 CYTH2 H1-4 SMARCC2 LHX2 NCOA5 EMD UBAC1 USB1
HNRNPU ITPKB LIMK2 DISP2 UBR5 CDC25B ZNF318 RALA RBM8A HNRNPUL1 ZFP36 ASH1L ARHGAP45 SIPA1L3 ANKRD33B PCNX3 UHRF1 RGS14 ASAP1 SRRM1 SRRM2 KCNK9 COIL SAP130 NOLC1
